Organism: Rattus norvegicus
Source: Reactome, Enrichment Map gene sets
Note: members projected from human orthologs

Genes (46):
Polr2f H2ac18 Gtf2h3 Polr2e H2az2 Cbx3 H2ax Cdk7 H4c1 Polr1f Polr1c H2aj Taf1d H2bc27 Ercc2 AC109542.1 H3c15 Polr1b ENSRNOG00000062927 Polr1a Gtf2h2 Polr1h H2bc12 Hist1h2bq Tbp
Mnat1 Polr1g Ccnh H2bc1 Taf1b LOC120098305 H2ab2 Gtf2h5 H3f3b Taf1c Taf1a Hist1h2bo Polr1e H2ac4 ENSRNOG00000066901 Hist1h2bc Rrn3 Ercc3 Gtf2h1 Ubtf H2ac10

Pathway: RNA Polymerase I Promoter Escape
Identifier: R-RNO-73772.1
